Organism: Homo sapiens
Source: Probes & Drugs

Targets (4):
- FKBP1A (FKBP prolyl isomerase 1A): biochemical pActivity 8.8
- FKBP4 (FKBP prolyl isomerase 4): biochemical pActivity 5.1
- RORC (RAR related orphan receptor C): biochemical pActivity 5.2
- THRB (thyroid hormone receptor beta): biochemical pActivity 7.4

Compound: ASCOMYCIN
